Organism: Bos taurus
Source: Gene Ontology annotations
Aspect: molecular function
Evidence codes: IBA biological aspect of ancestor

Genes annotated directly (1):
- SLC5A3 (solute carrier family 5 member 3): enables, IBA

GO term: myo-inositol:sodium symporter activity
Enables the transfer of a solute or solutes from one side of a membrane to the other according to the reaction: myo-inositol(out) + Na+(out) = myo-inositol(in) + Na+(in).
Identifier: GO:0005367
Parent terms: is a myo-inositol transmembrane transporter activity; is a solute:sodium symporter activity
